Gene list: HOP-92
Species: Homo sapiens
Database: Harmonizome dataset Klijn et al., Nat. Biotechnol., 2015 Cell Line Gene Expression Profiles
Description: Non-small cell lung adenocarcinoma cell line. (BRENDA Tissue and Enzyme Source Ontology, BTO_0004085)
Set type: cell line
Association: gene-cell line associations by differential expression of gene across cell lines
Measurement: gene expression by RNA-seq

High expression (522):
XRCC2, NOM1, SEMA4C, ACTR3B, MRPL52, FLNC, RHEB, METTL2B, LOC644936, ABCF2, HSP90AB2P, TRDMT1, POFUT1, PRKAG2, PCNX4, RRP15, HIPK2, IFT56, UBE3C, RBM23, NCAPG2, MIR1825, VKORC1L1, MSS51, CARS2,
GALNT10, CLDND1, TRIP6, OGFRL1, NOP9, TMEM248, CIDEB, GALNT11, POM121, PGM5P2, CEP250, LOC100506321, POP7, PRMT5, METTL3, CHPF2, PSMD2, CCDC124, PITRM1-AS1, C11orf68, NEDD8-MDP1, NEDD8, RNF216P1, SNAPC1, EIF4H,
AP2M1, PAXIP1, SEMA4F, PARP2, U2AF2, MAX, CRCP, PRMT5-AS1, LOC100130331, MIR671, NT5E, ZFYVE28, SCFD1, WDR37, SNORA14B, RPH3AL, DAD1, ST7-OT4, RCN3, ANAPC13, AJUBA, MGC27345, CTSW, PROZ, RPL19P12,
SLC13A3, NMT2, TM9SF1, CPOX, STARD3NL, TMX1, METTL17, SHISA5, TNPO3, STC2, PITRM1, CHCHD3, SERPINE1, CNIH3, ZNF714, REEP3, DNAJB6, MDFIC, SNX6, UPF2, KCNJ14, BAZ1B, HSPB6, OPN1SW, LOC100505716,
TAF6, LIMK1, ZNF880, HNRNPA3P1, HSP90AB3P, FLJ32255, TSC22D2, TRMT13, HHIPL2, PDIA4, AGAP3, SMG5, IPO4, POM121C, SUPT16H, PRR4, DDX50, TAF1A, ATP6V0E2-AS1, PDAP1, NODAL, ZNF239, EIF2B5, PLAU, ZNF212,
RFX1, CFL2, ZFP41, ACIN1, TAS2R5, UBAP2, ATAD3B, MFSD1, POLR3A, SSR3, PPP2R3C, RLIG1, CCM2, SLC35B4, MAP3K3, CUL1, NUP205, SAP30L-AS1, AIDA, DRC8, C10orf55, ST7-AS1, ZNF783, POTEI, RNF31,
CCDC181, ANGEL2, BRMS1L, MLH3, STMN3, TMUB1, RRS1, SSBP1, POLR1G, PXK, RPL13AP20, NGDN, HGS, PLAA, FAM3C, ASAP1, TBL2, GOLIM4, DCLRE1B, IL11, PALS1, MIR4653, SBDS, IDI2, ADK,
ANKRD39, SBDSP1, APMAP, MELK, MYBL1, CDC123, NDUFB2-AS1, POTEJ, LOC100507002, COPS6, ZC3HAV1L, ABHD16B, DPP9, BUD23, TAF5L, RRP9, ST3GAL3, CREB5, ABCB10, KPNA4, PAK1IP1, LOC401010, TMEM192, DTD2, MAPKAPK2,
RFC2, FANCM, NAMPT, UCKL1-AS1, RABGEF1, ARPC1A, VAMP4, POLR3G, CYCS, SAMD4A, MTCH1, MTND2P28, TAF3, POLR2J, MMP14, ARHGDIA, FAM171A1, FBH1, LOC257396, FKBP14, GPER1, CEP63, DNAJC9, BCL7B, CISD1,
TCHP, PEA15, ARTN, FBXO45, SIPA1L1, GALNT2, LOC441124, EVI5L, PSMB5, REPIN1, ZNF593, CAPN2, DNMBP-AS1, NCBP2, ZNF514, CALU, CCDC137, ANKRD13A, TRMT5, TEX56P, CD274, LMLN, FBXO33, NACA4P, GXYLT1,
C18orf54, PAPLN, CEP290, UBE2D4, AREL1, YKT6, ANKRD13C, IMPDH1, NEXN, WWC3, IPMK, DRC9, H6PD, DUS3L, PRICKLE1, SYNJ2, ZNF775, SND1, RBM28, POLR2J4, APTR, ROR1, FAM86DP, FOSL2, FAM131A,
SLC30A1, PSEN2, MEPCE, MOSPD3, CMSS1, SLC25A24, CHCHD7, MON1A, NDUFB2, GTPBP6, FTH1P3, SMARCD3, SLC12A9, WDR77, ARHGEF26, PLAUR, TNFRSF6B, HSP90AA4P, AFAP1L2, CEP41, HIVEP3, RPL10, AFAP1-AS1, FAM219A, GPATCH11,
WDHD1, GHRLOS, STEAP1, NEXN-AS1, PNMA1, SPATA1, EVA1B, LOC100506639, TBR1, TMEM225B, BCL2L2-PABPN1, C3orf52, LAT, NAT9, MCFD2, MKLN1, DPH6-DT, LAMB3, ARL16, DPP9-AS1, NCEH1, ELK3, DNAJC2, ZDHHC4, EIF3B,
PMAIP1, USP36, TRERF1, STAB2, TGFBI, ACTR3C, ZNF485, POT1, MRPS24, RALY, LRRC61, TBXAS1, ZC3HC1, DYNC2I1, RTEL1-TNFRSF6B, NVL, STYXL1, GTPBP4, FN3KRP, ECI2, FIS1, NSUN5, ALYREF, GEM, PABPN1,
SEC61A2, COXFA4L2, PTPRG, SRI, UBE2F, VTI1B, ACOX2, DUS4L, SGMS1, DAPK3, ST7, MIDEAS, NEMF, CLIC2, POLR1A, PROCR, URGCP-MRPS24, UBQLN4, EXO1, KHNYN, ZNHIT6, SMYD3, IARS2, NOL6, MXRA7,
LRWD1, MELTF, COL6A1, MPRIP, TPM2, SUN1, LOC654342, PRDM4, IGDCC4, SAR1A, BPNT2, BCAP29, AP1S1, SENP2, MAPK1IP1L, PDCD11, PAXIP1-AS2, NBPF11, LANCL2, GPRASP1, PUS7L, IL12RB2, CCDC102B, STX1A, MIS18BP1,
HEATR1, QTGAL, ARF1, TOMM5, TRPC1, KCTD2, MRPL15, ATP2B4, STRIP2, MRTO4, HUS1, E2F7, ZAN, NBPF1, GPATCH4, BRPF3, SRM, MIR1307, JMJD6, EIF1AX, C8orf33, VGF, SLC16A1-AS1, C14orf119, POLR1E,
PAM, CEP112, DNAJB12, GABBR1, GTF2IRD1P1, PPP1R35, CYREN, MBOAT7, POLR2H, OLFML2A, AP1M1, TTYH2, PTPN11, LYAR, BCL2L2, NAPEPLD, GNAT2, PRH1, CKMT2, GALNT18, LEPROT, PLD1, PLP2, ARHGAP26, PCDHB13,
BAX, RNF7, POLD2, LPP, SCARF1, PPP3CB, PPP4R1L, DEGS1, MECOM, NSMAF, PRPF31, ZHX3, POTEKP, SEC23A, B3GALNT2, RSU1, RITA1, TMEM43, GRAMD2B, KTN1-AS1, SNHG33, UQCC1, CDH24, TMED5, ZMIZ1,
STEAP3, NIN, ZNF175, SNORA5C, EVI5, FCF1, XKR8, ZNF696, ARL9, IER3IP1, DZIP1L, COL6A2, MRPS22, ODF2L, MAPKAPK3, ECE1, ZNF337, GIT2, PTPRG-AS1, ZNF655, CDC37, MXRA8, RPGRIP1, ATP6V0E2, GTF2IRD1,
KLHL21, PAQR5, TRAF1, ZGPAT, ESYT2, CHD8, CHLSN, GARIN1A, FAM177A1, EPN1, MEIOB, AZIN2, TM4SF19, H2AZ2, S100A4, RBM17, ZNF7, ZNF578, GIGYF1, LOC729603, ST7-AS2, TPCN1

Low expression (720):
SEC24B, CRSP8P, LGALS4, ELP4, NPIPA3, KLC4, AK8, MED23, EPB41L4A, BAHD1, MBNL1, LOC113230, HESX1, SPACA9, NDE1, YY1, C11orf16, PPP1R10, H2AC7, CACNA1I, SPECC1, ABCC11, NFYC, ARL14EP, PRSS27,
FANCF, DYRK1A, WNT4, EFCAB12, NDUFB1, IREB2, POLB, LOC100506207, SETD3, ATMIN, WEE1, RNF122, LOC283693, ZSCAN5B, RABL2A, VIPAS39, TNRC6B, LOH12CR2, SYCE1L, SLC16A8, ITPK1, NPIPA2, PEX12, PCBP1-AS1, UFL1,
IST1, LIPT2, TESK2, ZNF503, TP53TG5, TAS2R20, PPP4R3A, TERT, WDPCP, PFKFB1, SNORA75, DYDC2, SNW1, KBTBD8, MACROD2, IMMP1L, BAG5, SETD9, MARK3, SHBG, SULT1A2, KAZN, DRC1, MGC15705, ACTMAP,
H2AC12, ASB7, DNAJC24, SMIM19, APC, OSER1-DT, MCCD1, ZNF189, RUMY4, C2orf15, CNOT8, BMP8A, SVIP, PRMT6, FDFT1, CD101, LOC400927, SNX5, SOX4, SIAH1, TTI2, LOC100507577, HYKK, PGBD4, KCTD15,
SEC24B-AS1, ALKBH1, CREB3L4, RCOR1, ATXN3, LOC100652758, COG4, YIPF4, RTN4IP1, RNF169, TMOD4, H3C4, GDPGP1, HIPK3, CPT1B, JDP2, MBOAT1, SPATA31H1, GK, SLIRP, COG7, ERMARD, MOAP1, LCA5L, MBD4,
SCD5, ZNF362, LINC00652, CORO7, SEPTIN6, CLEC4A, POMT2, SNORD15B, SPAG7, BTBD7, GOLGA5, FUT2, OBSCN, TAS2R68P, LOC100287896, RPGRIP1L, BRME1, RWDD2B, ARID3C, TLE5, PKD1L2, TRIP11, MEGF11, H3C2, SMIM22,
SPATS2, PARP16, GOLGA7, PIK3C2B, PLPBP, RAD9B, RAB26, PDE6B, URM1, DNASE1L2, HMGN1, ANKRD24, VSIG10, SYCP2, VPS26C, CLPX, KGD4, TRAPPC13, NSUN4, NAA60, ETAA1, DNAJC27-AS1, SLC1A1, PPP1R27, GLUL,
PARP11, ZNF821, PDXDC1, DDHD2, SNX10, FTCDNL1, ZBTB42, LRRC70, TTLL13, ASH2L, CRACD, SLC30A5, PLPP5, CARHSP1, C12orf57, KCNK6, OSBP2, KICS2, IFT70B, LOC100507291, NATD1, RNPEPL1, INIP, AMDHD1, IQCK,
KLB, CDC73, ZNF18, FRAT1, MIR4701, ECI1, DLG2, C10orf143, TALDO1, DUSP28, CHKB-CPT1B, MEAF6, RNF170, FAM151A, LCMT2, LOC100506518, SYNGR3, PRKCZ, GDAP2, CYB5R2, ZBTB6, TEKT4P2, LOC100132240, SPPL2A, TMEM187,
ZNF174, LOC100289092, SNX4, XRRA1, H2BC7, HMGCR, FEZ1, LOC100130219, CFAP221, RNF39, ARMC7, ATOSA, BRICD5, ITGB8, ZFAND6, COBLL1, GSKIP, SLC48A1, UQCRC2, XBP1, SLIRP-OT1, ZNF584, MTHFR, C11orf71, LOC100270804,
TRIM66, CDK9, CCNG2, NOMO2, THUMPD1, CAPRIN1, MED17, CYB5D2, EDF1, QRSL1, ZNF652, ETV2, IVNS1ABP, WDR18, SPAST, ATG13, IFNAR1, CINP, IFNGR1, MAP7, HP11026, ERCC4, ZFAND4, BRWD1, ENKUR,
PTGFRN, CAT, RBCK1, PIGP, HDIP1, LMNTD2, RUMY2, DCTN6, SEL1L3, INTS3, NSD3, SNORA21, PCP2, JMY, MORF4L1, SNX30, CATSPERG, HIGD1B, UQCRFS1, LOC100506504, S100A1, TNKS, MBNL1-AS1, GPRC5B, PSME3IP1,
HAPSTR1, SYNE2, B4GALT6, POLR3H, NIPSNAP3A, MIR4720, AKR1A1, CADPS2, TST, UNC79, MIER3, SNORD119, STAG2, DBIL5P, TMEM41B, DNAAF8, LOC100131347, ZNF460, IL11RA, TTC9, GDPD3, VPS13C, TCP11L2, MYCL, FGF7P3,
BEX3, PLCG2, SCRN2, TRUB2, PDF, SMCO4, SREBF2, LRTOMT, KLHL13, ZNF805, ATAD2B, SLC24A5, TERF2, CAGE1, PEX13, FEM1B, ANAPC15, IFT140, FAM47E, PPP6C, API5, PPP2R5C, TM2D3, BKGD, CCDC87,
LINC02901, PRUNE1, MIEN1, ZNF233, GDF9, KLHL42, ATP5PF, VRK1, AMBRA1, SAMM50, STPG3-AS1, FREY1, DDX28, USF3, LOC100652972, SAPCD2, ROGDI, ZSCAN32, MPC1, GPBP1, RANBP10, NDUFA6-DT, WHAMM, PAPOLA, SYNE4,
LOC100507557, TMEM160, CRNKL1, RAB6A, NKAPP1, EFCAB11, RCC2, TXNDC11, TLE2, SOWAHD, SMIM26, ZKSCAN2, HELQ, FASTKD5, ZNF713, SLC5A2, H2AC17, ZNF200, FRY, ZNF740, PTPRCAP, GSTZ1, SMC5-DT, CPT1A, SETX,
FBXO3, ZSWIM5, C11orf65, ZCCHC3, NUDT7, MAZ, MAK16, KAT6A, ERO1B, TCEANC, COQ8B, LOC285819, POMK, FHIP1B, ZCWPW1, NUDT18, WARS1, LOC554249, C16orf95, SUOX, MARCHF7, ZNF770, NRSN2-AS1, TMEM88, KCNH3,
ARIH1, FRAS1, TOB1, KBTBD4, EFNA3, WNT5B, TULP4, GSR, TSPAN18, PYCARD-AS1, ARFGEF3, BRF1, TKFC, PLPP1, HERPUD1, LOC100293704, ALAD, RNF111, TMEM74B, COX5A, MIR630, LINC00471, CBX3P2, TMEM141, POP5,
EPOP, WNK2, CATIP, EEIG1, ZFAND5, SLC11A1, NUP210, ZC3H14, ZSCAN12P1, ZNF408, DNAI7, ACP4, CACHD1, CPSF2, LOC100506922, BAHCC1, POFUT3, LYSET, LCMT1, BAG4, KLC1, IDH2, KDM5A, RMRP, NKAIN1,
ZSCAN5A, SARAF, RAD23B, IGFBP2, METTL9, PPM1B, CFAP61, TRIM21, NRDE2, HAS3, CHMP1B, ADCY6, CHTF8, UBALD1, TIMM8B, KIAA0040, ST20, WDR20, RNASEL, SAXO2, ASRGL1, ANGPT2, LOC100289495, PADI2, ZNF446,
CYB5B, ANGPTL6, ALOX12B, HMGCS1, LINC01144, C5, S100A14, HNRNPK, NPIPA5, RDH14, PCDH12, CHKB, KBTBD7, MIR4712, LDLRAD1, LOC653712, PSMB1, IRF2, MARF1, VDAC3, C1orf21, FBXL16, JAKMIP3, GSDMB, PARD6A,
PRKRA, ING4, CIAO3, LRRC75A, LOC100335030, LOC145837, LOC100128288, PIM3, LOC401068, IQCH, SEL1L, MANEAL, ZFYVE21, LIAT1, JMJD7, TRIM72, LOC692247, ZBTB3, ZBTB34, GMIP, PAPSS1, EGLN3, SLC5A4, TRIP4, TRIM32,
CDIPT, CCDC24, GJA9, LRRC46, USP25, PTPRM, CA14, RUSF1, LOC100133315, RAPGEF5, FA2H, H2BC20P, TRIB3, SPG11, LOC100507419, SAMD15, CDNF, RALGAPA2, ARFGAP3, RMND5A, TBP, HMBOX1, TLE6, FAM78A, C2,
NDUFAF1, MIR4750, LOC100505666, MMP15, THAP6, RNF144B, ATG2B, CTCF, NOA1, PYCARD, AGER, TRPT1, TMEM116, SLC25A25-AS1, TUBA8, SP110, TSSK2, PLA2G6, NF1, ZNF384, PHF2, FAM110A, LUC7L, STX17, FAM117A,
GLB1L, B9D1, ERP44, IFT38, C17orf100, PIK3R1, LOC344967, DICER1-AS1, VMO1, TFAP2E, NUDT14, N4BP2, MAP2K6, ID2-AS1, IDNK, CPT2, SPG21, SLC37A4, GABPB1-AS1, EHMT1, ANTKMT, BOLA2B, ARRDC1, UVRAG, BCKDHA,
PEDS1, MIR658, PRSS36, GABPB2, TMEM268, CHDH, XIAP, DBP, RTN4R, MARVELD3, NLGN3, CASTOR3P, PIK3AP1, GCC2, LGR4, TMEM102, DCTN5, ATP5PO, COG8, CXCL16, LTC4S, DOP1A, CASP9, RNF20, SLC16A13,
NT5C1B, KNOP1, DENND4C, RIBC1, CERS4, SRSF8, TIMM29, IFT70A, BEGAIN, ZBTB32, IQANK1, SHFL, KRAS, FAAP24, GALT, SLC4A9, MAN1C1, C2orf42, MLLT11, ECH1, SNORD97, CDH26, ACKR2, MIS12, ZNF658,
ELP3, NHLH1, CFAP20, ACOT11, PIGQ, FGD4, C21orf91-OT1, NEIL1, HOXB9, LOC143666, TP73, MIF4GD, ZNF638, ZNF346, KAT7, HSF2BP, TASP1, DTWD2, IFNGR2, ASPRV1, ZNF263, EVL, RNF208, C2orf68, USP7,
BFSP1, ANXA9, CCNK, CACNA2D2, ATP7A, GOLGA1, MTMR3, PAXBP1-AS1, AKAP13, FAAH, CCNB1, CIMAP2, RHPN1-AS1, PIAS1, SULF2, MCPH1, CELSR2, NPDC1, PARN, CYSTM1
